# confusion

Organism: Homo sapiens
Source: Harmonizome dataset HPO Gene-Disease Associations
Set type: phenotype
Association: gene-phenotype associations by mapping disease genes to disease phenotypes
Measurement: association by data aggregation

Lack of clarity and coherence of thought, perception, understanding, or action. (Human Phenotype Ontology, HP_0001289)

Genes (14):
- ADAMTS13 (ADAM metallopeptidase with thrombospondin type 1 motif 13)
- AMN (amnion associated transmembrane protein)
- ATP1A2 (ATPase Na+/K+ transporting subunit alpha 2)
- CACNA1A (calcium voltage-gated channel subunit alpha1 A)
- CPOX (coproporphyrinogen oxidase)
- CUBN (cubilin)
- MMACHC (metabolism of cobalamin associated C)
- NAGS (N-acetylglutamate synthase)
- PRNP (prion protein (Kanno blood group))
- SLC19A3 (solute carrier family 19 member 3)
- SLC22A5 (solute carrier family 22 member 5)
- SLC25A13 (solute carrier family 25 member 13)
- SLC2A1 (solute carrier family 2 member 1)
- TBP (TATA-box binding protein)

Link: http://compbio.charite.de/hpoweb/showterm?id=HP:0001289
